Disease: myelomeningocele
Species: Danio rerio
Database: Alliance of Genome Resources disease annotations
Description: A spina bifida characterized by protrusion of the spinal cord through an opening, covered by meningeal membranes.
Identifier: DOID:0060326
Synonyms: acquired meningomyelocele; acquired meningomyeloceles; Acquired Myelomeningocele; acquired myelomeningoceles; meningomyelocele; Meningomyeloceles
Parent terms: is a spina bifida; is a neural tube defect; is a spinal cord disease
Evidence codes: IEA electronic annotation

Associated genes (2):
- slc2a1b (solute carrier family 2 member 1b): implicated via orthology, IEA based on SLC2A1 (Hsa)
- slc2a1a (solute carrier family 2 member 1a): implicated via orthology, IEA based on SLC2A1 (Hsa)
